Organism: Homo sapiens
Source: Gene Ontology annotations
Aspect: biological process
Evidence codes: IBA biological aspect of ancestor; IDA direct assay; IEA electronic annotation; IMP mutant phenotype; ISS sequence or structural similarity; NAS non-traceable author statement; TAS traceable author statement

Genes annotated directly (13):
- SKP1 (S-phase kinase associated protein 1): involved in, NAS PMID:21572392
- TFAP2B (transcription factor AP-2 beta): involved in, ISS; IEA
- PCSK6 (proprotein convertase subtilisin/kexin type 6): involved in, TAS PMID:10467177
- TWSG1: involved in, IBA
- PRMT1 (protein arginine methyltransferase 1): involved in, IDA PMID:33667543
- SFRP4 (secreted frizzled related protein 4): involved in, ISS; IEA
- RBX1 (ring-box 1): involved in, NAS PMID:21572392
- XIAP (X-linked inhibitor of apoptosis): involved in, TAS PMID:18414036
- FST (follistatin): involved in, IBA
- ITGA3 (integrin subunit alpha 3): involved in, IMP PMID:24621570
- FSTL3 (follistatin like 3): involved in, IBA
- FBXL15 (F-box and leucine rich repeat protein 15): involved in, NAS PMID:21572392
- CUL1 (cullin 1): involved in, NAS PMID:21572392

Complexes and other annotated entities (1):
- SCF E3 ubiquitin ligase complex, FBXL15 variant: involved in, NAS PMID:21572392

Further genes annotated to more specific terms (92):
- ACVRL1 (activin A receptor like type 1)
- ARK2C (arkadia (RNF111) C-terminal like ring finger ubiquitin ligase 2C)
- BAMBI (BMP and activin membrane bound inhibitor)
- BMP4 (bone morphogenetic protein 4)
- CAV1 (caveolin 1)
- CCN1 (cellular communication network factor 1)
- CDH5 (cadherin 5)
- CER1 (cerberus 1, DAN family BMP antagonist)
- CHRD (chordin)
- CHRDL1 (chordin like 1)
- CHRDL2 (chordin like 2)
- CRB2 (crumbs cell polarity complex component 2)
- CRIM1 (cysteine rich transmembrane BMP regulator 1)
- DAND5 (DAN domain BMP antagonist family member 5)
- DLX1 (distal-less homeobox 1)
- ELAPOR2 (endosome-lysosome associated apoptosis and autophagy regulator family member 2)
- ENG (endoglin)
- ERFE (erythroferrone)
- FBN1 (fibrillin 1)
- FKBP8 (FKBP prolyl isomerase 8)
- FOXD1 (forkhead box D1)
- GATA4 (GATA binding protein 4)
- GDF2 (growth differentiation factor 2)
- GDF3 (growth differentiation factor 3)
- GDF5 (growth differentiation factor 5)
- GPR155 (G protein-coupled receptor 155)
- GREM1 (gremlin 1, DAN family BMP antagonist)
- GREM2 (gremlin 2, DAN family BMP antagonist)
- HES5 (hes family bHLH transcription factor 5)
- HIPK2 (homeodomain interacting protein kinase 2)
- HTRA3 (HtrA serine peptidase 3)
- ILK (integrin linked kinase)
- KCNQ1OT1 (KCNQ1 opposite strand/antisense transcript 1)
- KCP (kielin cysteine rich BMP regulator)
- KDR (kinase insert domain receptor)
- LEMD3 (LEM domain containing 3)
- LOC283683 (uncharacterized LOC283683)
- LRP2 (LDL receptor related protein 2)
- MIR100 (microRNA 100)
- MIR106A (microRNA 106a)
- MIR125B1 (microRNA 125b-1)
- MIR140 (microRNA 140)
- MIR195 (microRNA 195)
- MIR199A1 (microRNA 199a-1)
- MIR199B (microRNA 199b)
- MIR20A (microRNA 20a)
- MIR210 (microRNA 210)
- MIR214 (microRNA 214)
- MIR26A1 (microRNA 26a-1)
- MIR302C (microRNA 302c)
- MIR885 (microRNA 885)
- MIR93 (microRNA 93)
- MIR98 (microRNA 98)
- MTMR4 (myotubularin related protein 4)
- NBL1 (NBL1, DAN family BMP antagonist)
- NGLY1 (N-glycanase 1)
- NOG (noggin)
- NOTCH1 (notch receptor 1)
- NUMA1 (nuclear mitotic apparatus protein 1)
- PPARG (peroxisome proliferator activated receptor gamma)
- PPP1R8 (protein phosphatase 1 regulatory subunit 8)
- PRAL (p53 regulation associated lncRNA)
- RBPJ (recombination signal binding protein for immunoglobulin kappa J region)
- RBPMS2 (RNA binding protein, mRNA processing factor 2)
- SCUBE3 (signal peptide, CUB domain and EGF like domain containing 3)
- SKI (SKI proto-oncogene)
- SKIL (SKI like proto-oncogene)
- SKOR1 (SKI family transcriptional corepressor 1)
- SKOR2 (SKI family transcriptional corepressor 2)
- SMAD2 (SMAD family member 2)
- SMAD5-AS1 (SMAD5 antisense RNA 1)
- SMAD6 (SMAD family member 6)
- SMAD7 (SMAD family member 7)
- SMURF1 (SMAD specific E3 ubiquitin protein ligase 1)
- SMURF2 (SMAD specific E3 ubiquitin protein ligase 2)
- SORL1 (sortilin related receptor 1)
- SOST (sclerostin)
- SOSTDC1 (sclerostin domain containing 1)
- SOX11 (SRY-box transcription factor 11)
- SPART (spartin)
- SULF1 (sulfatase 1)
- TBX20 (T-box transcription factor 20)
- TMEM53 (transmembrane protein 53)
- TNFAIP6 (TNF alpha induced protein 6)
- TRIM33 (tripartite motif containing 33)
- UBE2D1 (ubiquitin conjugating enzyme E2 D1)
- UBE2D3 (ubiquitin conjugating enzyme E2 D3)
- UBE2O (ubiquitin conjugating enzyme E2 O)
- VWC2 (von Willebrand factor C domain containing 2)
- VWC2L (von Willebrand factor C domain containing 2 like)
- WNT1 (Wnt family member 1)
- ZNF423 (zinc finger protein 423)

GO term: regulation of BMP signaling pathway
Any process that modulates the frequency, rate or extent of the activity of any BMP receptor signaling pathway.
Identifier: GO:0030510
Synonyms: regulation of BMP signalling pathway; regulation of bone morphogenetic protein signaling pathway; regulation of bone morphogenetic protein signalling pathway
Parent terms: is a regulation of transmembrane receptor protein serine/threonine kinase signaling pathway; is a regulation of cellular response to growth factor stimulus
Regulates: regulates BMP signaling pathway
Child terms with annotated genes: positive regulation of BMP signaling pathway (36); negative regulation of BMP signaling pathway (60)
